# snRNA import into nucleus (GO:0061015)

Organism: Homo sapiens
Source: miEAA, GO Annotations indirect mature

microRNAs (79):
hsa-miR-6833-5p, hsa-miR-1468-3p, hsa-miR-664a-3p, hsa-miR-3190-3p, hsa-miR-3120-3p, hsa-miR-1245b-3p, hsa-miR-3148, hsa-miR-451b, hsa-miR-548x-5p, hsa-miR-301a-3p, hsa-miR-92b-3p, hsa-miR-483-3p, hsa-miR-6794-3p, hsa-miR-4282, hsa-miR-31-3p, hsa-miR-2054, hsa-miR-519b-3p, hsa-miR-548aj-5p, hsa-miR-552-5p, hsa-miR-577, hsa-miR-29a-3p, hsa-miR-519a-3p, hsa-miR-548g-5p, hsa-miR-203a-3p, hsa-miR-19a-3p,
hsa-miR-4491, hsa-miR-944, hsa-miR-197-3p, hsa-miR-181d-5p, hsa-miR-579-3p, hsa-miR-4696, hsa-miR-181a-5p, hsa-miR-4295, hsa-miR-4760-3p, hsa-miR-20a-5p, hsa-miR-153-5p, hsa-miR-17-5p, hsa-miR-106b-5p, hsa-miR-93-5p, hsa-miR-5683, hsa-miR-130b-3p, hsa-miR-454-3p, hsa-miR-519d-3p, hsa-miR-4657, hsa-miR-548f-5p, hsa-miR-181b-5p, hsa-miR-301b-3p, hsa-miR-500a-3p, hsa-miR-6715b-3p, hsa-miR-526b-3p,
hsa-miR-4671-5p, hsa-miR-3613-3p, hsa-miR-615-3p, hsa-miR-519c-3p, hsa-miR-20b-5p, hsa-miR-1260b, hsa-miR-744-5p, hsa-miR-181c-5p, hsa-miR-302c-5p, hsa-miR-149-5p, hsa-miR-3666, hsa-miR-205-5p, hsa-miR-1250-3p, hsa-miR-186-5p, hsa-miR-22-5p, hsa-miR-130a-3p, hsa-miR-106a-5p, hsa-miR-548az-5p, hsa-miR-664b-3p, hsa-miR-5696, hsa-miR-548aw, hsa-miR-324-5p, hsa-miR-6124, hsa-miR-320a-3p, hsa-miR-16-5p,
hsa-miR-19b-3p, hsa-miR-1250-5p, hsa-miR-548t-5p, hsa-miR-339-5p
